Organism: Homo sapiens
Source: miEAA, HMDD precursor

microRNAs (1):
hsa-mir-223

microRNA set: Lyme Disease
